Organism: Canis lupus familiaris
Source: Gene Ontology annotations
Aspect: biological process
Evidence codes: IBA biological aspect of ancestor; IEA electronic annotation

Genes annotated directly: involved in, IBA (4):
- LOC119865119 (proline-rich nuclear receptor coactivator 2-like)
- PNRC2 (proline rich nuclear receptor coactivator 2)
- A0A5F4C3R1
- DHX34 (DExH-box helicase 34)

Genes annotated directly: involved in, IEA; IBA (5):
- SMG1 (SMG1 nonsense mediated mRNA decay associated PI3K related kinase)
- SMG8 (SMG8 nonsense mediated mRNA decay factor)
- SMG9 (SMG9 nonsense mediated mRNA decay factor)
- UPF1 (UPF1 RNA helicase and ATPase)
- UPF2 (UPF2 regulator of nonsense mediated mRNA decay)

Genes annotated directly: involved in, IEA (9):
A0A8I3PUR5, DCP2, EIF4A3, MAGOH, PYM1, RBM8A, SMG7, UPF3A, UPF3B

Genes annotated directly: involved in, IBA; IEA (6):
SMG5, NCBP1, A0A8I3Q0S2, SMG6, A0A8I3N326, MAGOHB

Further genes annotated to more specific terms (1):
- SKIC3 (SKI3 subunit of superkiller complex)

GO term: nuclear-transcribed mRNA catabolic process, nonsense-mediated decay
The nonsense-mediated decay pathway for nuclear-transcribed mRNAs degrades mRNAs in which an amino-acid codon has changed to a nonsense codon; this prevents the translation of such mRNAs into truncated, and potentially harmful, proteins.
Identifier: GO:0000184
Synonyms: mRNA breakdown, nonsense-mediated decay; mRNA catabolic process, nonsense-mediated; mRNA catabolism, nonsense-mediated; mRNA degradation, nonsense-mediated decay; nonsense-mediated mRNA decay; nuclear mRNA catabolic process, nonsense-mediated decay
Parent terms: is a nuclear-transcribed mRNA catabolic process
Child terms with annotated genes: nuclear-transcribed mRNA catabolic process, 3'-5' exonucleolytic nonsense-mediated decay (1)
